# Epas1

Organism: Mus musculus
Source: miEAA, miRTarBase mature

microRNAs (22):
mmu-miR-466n-5p mmu-miR-466i-5p mmu-miR-703 mmu-miR-9-5p mmu-miR-362-5p mmu-miR-5120 mmu-miR-1198-5p mmu-miR-511-3p mmu-miR-1187 mmu-miR-466k mmu-miR-466d-5p mmu-miR-1892 mmu-miR-148a-3p mmu-miR-466a-5p mmu-miR-741-3p mmu-miR-466p-5p mmu-miR-466l-5p mmu-miR-669m-5p mmu-miR-466j mmu-miR-466m-5p mmu-miR-466h-5p mmu-miR-466e-5p
